Set: PMC9132324-pcbi.1010065.s012.xlsx-HP BRAF Mutants M2-Model SampleType Batch ID BRAF
Species: Homo sapiens
Database: Enrichr library Rummagene kinases
Study: PMC9132324
Set type: gene sets mined from supplementary tables of open-access papers
Resource: https://rummagene.com/

Genes (540):
AAK1, ABL1, ABL2, ABR, ACVR1, ACVR1B, ACVR1C, ACVR2A, ACVR2B, ACVRL1, ADCK1, ADCK2, ADCK5, AKT1, AKT2, AKT3, ALK, ALPK1, ALPK2, ALPK3, AMHR2, ANKK1, ARAF, ATM, ATR,
AURKA, AURKB, AURKC, AXL, BAZ1A, BAZ1B, BCKDK, BCR, BLK, BLVRA, BMP2K, BMPR1A, BMPR1B, BMPR2, BMX, BRAF, BRD2, BRD3, BRD4, BRDT, BRSK1, BRSK2, BTK, BUB1, BUB1B,
C8orf44-SGK3, CAMK1, CAMK1D, CAMK1G, CAMK2A, CAMK2B, CAMK2D, CAMK2G, CAMK4, CAMKK1, CAMKK2, CAMKV, CASK, CDC42BPA, CDC42BPB, CDC42BPG, CDC7, CDK1, CDK10, CDK11A, CDK11B, CDK12, CDK13, CDK14, CDK15,
CDK16, CDK17, CDK18, CDK19, CDK2, CDK20, CDK3, CDK4, CDK5, CDK6, CDK7, CDK8, CDK9, CDKL1, CDKL2, CDKL3, CDKL4, CDKL5, CERT1, CHEK1, CHEK2, CHUK, CILK1, CIT, CLK1,
CLK2, CLK3, CLK4, COQ8A, COQ8B, CSF1R, CSK, CSNK1A1, CSNK1D, CSNK1E, CSNK1G1, CSNK1G2, CSNK1G3, CSNK2A1, CSNK2A2, CSNK2A3, DAPK1, DAPK2, DAPK3, DCLK1, DCLK2, DCLK3, DDR1, DDR2, DMPK,
DSTYK, DYRK1A, DYRK1B, DYRK2, DYRK3, DYRK4, EEF2K, EGFR, EIF2AK1, EIF2AK2, EIF2AK3, EIF2AK4, EPHA1, EPHA10, EPHA2, EPHA3, EPHA4, EPHA5, EPHA6, EPHA7, EPHA8, EPHB1, EPHB2, EPHB3, EPHB4,
EPHB6, ERBB2, ERBB3, ERBB4, ERN1, ERN2, FAM20A, FAM20B, FAM20C, FASTK, FER, FES, FGFR1, FGFR2, FGFR3, FGFR4, FGR, FJX1, FLT1, FLT3, FLT4, FPGT-TNNI3K, FRK, FYN, GAK,
GASK1A, GASK1B, GRK1, GRK2, GRK3, GRK4, GRK5, GRK6, GSK3A, GSK3B, GTF2F1, GUCY2C, GUCY2D, GUCY2F, HASPIN, HCK, HIPK1, HIPK2, HIPK3, HIPK4, HUNK, IGF1R, IKBKB, IKBKE, ILK,
INSR, INSRR, IRAK1, IRAK2, IRAK3, IRAK4, ITK, JAK1, JAK2, JAK3, KALRN, KDR, KIT, KSR1, KSR2, LATS1, LATS2, LCK, LIMK1, LIMK2, LMTK1, LMTK2, LMTK3, LRRK1, LRRK2,
LTK, LYN, MAK, MAP2K1, MAP2K2, MAP2K3, MAP2K4, MAP2K5, MAP2K6, MAP2K7, MAP3K1, MAP3K10, MAP3K11, MAP3K12, MAP3K13, MAP3K14, MAP3K15, MAP3K19, MAP3K2, MAP3K20, MAP3K21, MAP3K3, MAP3K4, MAP3K5, MAP3K6,
MAP3K7, MAP3K8, MAP3K9, MAP4K1, MAP4K2, MAP4K3, MAP4K4, MAP4K5, MAPK1, MAPK10, MAPK11, MAPK12, MAPK13, MAPK14, MAPK15, MAPK3, MAPK4, MAPK6, MAPK7, MAPK8, MAPK9, MAPKAPK2, MAPKAPK3, MAPKAPK5, MARK1,
MARK2, MARK3, MARK4, MAST1, MAST2, MAST3, MAST4, MASTL, MATK, MELK, MERTK, MET, MINK1, MKNK1, MKNK2, MLKL, MOK, MOS, MST1R, MTOR, MUSK, MYLK, MYLK2, MYLK3, MYLK4,
MYO3A, MYO3B, NEK1, NEK10, NEK11, NEK2, NEK3, NEK4, NEK5, NEK6, NEK7, NEK8, NEK9, NIM1K, NLK, NME1, NME1-NME2, NME2, NME2P1, NME3, NME4, NME5, NME6, NME7, NME8,
NME9, NPR1, NPR2, NRBP1, NRBP2, NRK, NTRK1, NTRK2, NTRK3, NUAK1, NUAK2, OBSCN, OXSR1, PAK1, PAK2, PAK3, PAK4, PAK5, PAN3, PASK, PBK, PDGFRA, PDGFRB, PDIK1L, PDK1,
PDK2, PDK3, PDK4, PDPK1, PDPK2P, PEAK1, PHKG1, PHKG2, PIK3R4, PIM1, PIM2, PIM3, PINK1, PKDCC, PKMYT1, PKN1, PKN2, PKN3, PLK1, PLK2, PLK3, PLK4, PNCK, POMK, PRAG1,
PRKAA1, PRKAA2, PRKACA, PRKACB, PRKCA, PRKCB, PRKCD, PRKCE, PRKCG, PRKCH, PRKCI, PRKCQ, PRKCZ, PRKD1, PRKD2, PRKD3, PRKDC, PRKG1, PRKG2, PRKX, PRKY, PRP4K, PSKH1, PTK2, PTK2B,
PTK6, PTK7, PXK, RAF1, RET, RIOK1, RIOK2, RIOK3, RIPK1, RIPK2, RIPK3, RIPK4, RNASEL, ROCK1, ROCK2, ROR1, ROR2, ROS1, RPS6KA1, RPS6KA2, RPS6KA3, RPS6KA4, RPS6KA5, RPS6KA6, RPS6KB1,
RPS6KB2, RPS6KC1, RPS6KL1, RSKR, RYK, SBK1, SBK2, SBK3, SCYL1, SCYL2, SCYL3, SGK1, SGK2, SGK3, SIK1, SIK2, SIK3, SLK, SMG1, SNRK, SPEG, SRC, SRMS, SRPK1, SRPK2,
SRPK3, STK10, STK11, STK16, STK17B, STK24, STK25, STK26, STK3, STK31, STK32A, STK32B, STK32C, STK33, STK35, STK36, STK38, STK38L, STK39, STK4, STK40, STKLD1, STRADA, STRADB, STYK1,
SYK, TAF1, TAF1L, TAOK1, TAOK2, TAOK3, TBCK, TBK1, TEC, TEK, TESK1, TESK2, TEX14, TGFBR1, TGFBR2, TIE1, TLK1, TLK2, TNIK, TNK1, TNK2, TNNI3K, TP53RK, TPTEP2-CSNK1E, TRIB1,
TRIB2, TRIB3, TRIM24, TRIM28, TRIM33, TRIM66, TRIO, TRPM6, TRPM7, TRRAP, TSSK1A, TSSK1B, TSSK2, TSSK3, TSSK4, TSSK6, TTBK1, TTBK2, TTK, TTN, TXK, TYK2, TYRO3, UHMK1, ULK1,
ULK2, ULK3, ULK4, VRK1, VRK2, VRK3, WEE1, WEE2, WHR1, WNK1, WNK2, WNK3, WNK4, YES1, ZAP70
